Gene set: PMC10245467-mmc3.pdf-110-AXL AXL
Species: Homo sapiens
Database: Enrichr library Rummagene kinases
Study: PMC10245467
Set type: gene sets mined from supplementary tables of open-access papers
Resource: https://rummagene.com/

Genes (66):
- ABL2 (ABL proto-oncogene 2, non-receptor tyrosine kinase)
- ADGRG4 (adhesion G protein-coupled receptor G4)
- ATP6V1B2 (ATPase H+ transporting V1 subunit B2)
- CD40LG (CD40 ligand)
- CDKN2AIP (CDKN2A interacting protein)
- CEP295NL (CEP295 N-terminal like)
- CHIC2 (cysteine rich hydrophobic domain 2)
- CHRNA1 (cholinergic receptor nicotinic alpha 1 subunit)
- CTSL (cathepsin L)
- CTSV (cathepsin V)
- DEFB1 (defensin beta 1)
- EPB41L2 (erythrocyte membrane protein band 4.1 like 2)
- EPS8 (EGFR pathway substrate 8, signaling adaptor)
- ETS2 (ETS proto-oncogene 2, transcription factor)
- FAAP100 (FA core complex associated protein 100)
- FAM181A (family with sequence similarity 181 member A)
- FH (fumarate hydratase)
- G6PD (glucose-6-phosphate dehydrogenase)
- GNPNAT1 (glucosamine-phosphate N-acetyltransferase 1)
- GRK6 (G protein-coupled receptor kinase 6)
- HACL2 (2-hydroxyacyl-CoA lyase 2)
- HSF2 (heat shock transcription factor 2)
- IL3RA (interleukin 3 receptor subunit alpha)
- KIR2DL1 (killer cell immunoglobulin like receptor, two Ig domains and long cytoplasmic tail 1)
- KIR2DL2 (killer cell immunoglobulin like receptor, two Ig domains and long cytoplasmic tail 2)
- KIR2DL3 (killer cell immunoglobulin like receptor, two Ig domains and long cytoplasmic tail 3)
- KIR2DL4 (killer cell immunoglobulin like receptor, two Ig domains and long cytoplasmic tail 4)
- KIR2DL5A (killer cell immunoglobulin like receptor, two Ig domains and long cytoplasmic tail 5A)
- KIR2DL5B (killer cell immunoglobulin like receptor, two Ig domains and long cytoplasmic tail 5B)
- KIR2DP1 (killer cell immunoglobulin like receptor, two Ig domains pseudogene 1)
- KIR2DS1 (killer cell immunoglobulin like receptor, two Ig domains and short cytoplasmic tail 1)
- KIR2DS2 (killer cell immunoglobulin like receptor, two Ig domains and short cytoplasmic tail 2)
- KIR2DS3 (killer cell immunoglobulin like receptor, two Ig domains and short cytoplasmic tail 3)
- KIR2DS4 (killer cell immunoglobulin like receptor, two Ig domains and short cytoplasmic tail 4 (gene/pseudogene))
- KIR2DS5 (killer cell immunoglobulin like receptor, two Ig domains and short cytoplasmic tail 5)
- KIR3DL1 (killer cell immunoglobulin like receptor, three Ig domains and long cytoplasmic tail 1)
- KIR3DL2 (killer cell immunoglobulin like receptor, three Ig domains and long cytoplasmic tail 2)
- KIR3DL3 (killer cell immunoglobulin like receptor, three Ig domains and long cytoplasmic tail 3)
- KIR3DP1 (killer cell immunoglobulin like receptor, three Ig domains pseudogene 1)
- KIR3DS1 (killer cell immunoglobulin like receptor, three Ig domains and short cytoplasmic tail 1)
- MAGED2 (MAGE family member D2)
- MBNL3 (muscleblind like splicing regulator 3)
- METTL25B (methyltransferase like 25B)
- MOB3A (MOB kinase activator 3A)
- MRPS35 (mitochondrial ribosomal protein S35)
- MUSK (muscle associated receptor tyrosine kinase)
- NCAPG2 (non-SMC condensin II complex subunit G2)
- NCBP3 (nuclear cap binding subunit 3)
- PCMTD2 (protein-L-isoaspartate (D-aspartate) O-methyltransferase domain containing 2)
- PLEKHO1 (pleckstrin homology domain containing O1)
- PRKCA (protein kinase C alpha)
- PTPN12 (protein tyrosine phosphatase non-receptor type 12)
- PTPN4 (protein tyrosine phosphatase non-receptor type 4)
- PYCR2 (pyrroline-5-carboxylate reductase 2)
- RBM45 (RNA binding motif protein 45)
- RP1L1 (RP1 like 1)
- RPS28 (ribosomal protein S28)
- SASH1 (SAM and SH3 domain containing 1)
- SERPINA1 (serpin family A member 1)
- SETDB1 (SET domain bifurcated histone lysine methyltransferase 1)
- SLC25A19 (solute carrier family 25 member 19)
- SLC6A1 (solute carrier family 6 member 1)
- SNRPE (small nuclear ribonucleoprotein polypeptide E)
- SPATA18 (spermatogenesis associated 18)
- SPATA6 (spermatogenesis associated 6)
- SRSF9 (serine and arginine rich splicing factor 9)
